GO term: negative regulation of 3'-UTR-mediated mRNA stabilization
Species: Canis lupus familiaris
Database: Gene Ontology annotations
Description: Any process that stops, prevents or reduces the frequency, rate or extent of 3'-UTR-mediated mRNA stabilization.
Identifier: GO:1905869
Synonyms: down regulation of 3'-untranslated region-mediated mRNA stabilization; down regulation of 3'-UTR-mediated mRNA stabilization; down-regulation of 3'-untranslated region-mediated mRNA stabilization; down-regulation of 3'-UTR-mediated mRNA stabilization; downregulation of 3'-untranslated region-mediated mRNA stabilization; downregulation of 3'-UTR-mediated mRNA stabilization
Parent terms: is a negative regulation of biological process; is a positive regulation of mRNA catabolic process; is a regulation of 3'-UTR-mediated mRNA stabilization
Regulates: negatively regulates 3'-UTR-mediated mRNA stabilization
Aspect: biological process
Evidence codes: IEA electronic annotation; ISS sequence or structural similarity

Genes annotated directly (3):
- METTL16 (methyltransferase 16, RNA N6-adenosine): involved in, IEA
- QKI (QKI, KH domain containing RNA binding): involved in, IEA; ISS
- ZFP36 (ZFP36 ring finger protein): involved in, IEA
